# piebaldism

Organism: Rattus norvegicus
Source: Alliance of Genome Resources disease annotations
Evidence codes: IEA electronic annotation

An integumentary system disease characterized by congenital absence of melanocytes in areas of the skin and hair that has material basis in heterozygous mutation in the KIT gene on chromosome 4q12.

Associated genes (2):
- Snai2 (snail family transcriptional repressor 2): implicated via orthology, IEA based on SNAI2 (Hsa)
- Kit (KIT proto-oncogene receptor tyrosine kinase): implicated via orthology, IEA based on KIT (Hsa), Kit (Mmu)

Further genes annotated to more specific terms (5):
Mlph, Myo5c, Myo5a, Myo5b, Rab27a

Identifier: DOID:3263
Synonyms: cutaneous albinism; partial albinism; PBT; piebald trait
Parent terms: is a autosomal dominant disease; is a Albinism
Child terms with annotated genes: Griscelli syndrome (5)
